Organism: Homo sapiens
Source: ChEA3 tissue library, adipose
Content: genes co-expressed with the factor in samples of this tissue

Co-expressed genes (300):
KMT2A, VPS13B, SPEN, EP300, BPTF, ALMS1, RP11-274B21.1, MBD5, KMT2C, CHD6, ZNF407, ERC1, CNKSR3, ASH1L, PRDM2, PATE4, REL, CNOT4, AGO3, NF1, ABI2, MACF1, CDC42BPA, PEAK1, NIPBL,
TREH, BRD10, CCDC122, MYCBP2, CCDC30, GOLGB1, RDH16, CYP3A5, CCDC144BP, ZFHX4, HECTD4, C4BPB, NOPCHAP1, BAZ2B, AKAP9, TUT4, CLASP1, BDP1, CBFA2T2, UTRN, RP11-484L7.2, LETM2, MTRFR, ALG11, RPAP2,
TCAF2, KMT2E, RP1-76C18.1, MAML2, BOD1L1, USF3, CREBBP, AC008072.1, HIVEP2, UBR4, PRRC2C, ARHGAP26, FAM193A, ATP10B, ANKRD17, NCOR1, ZNF609, DPY19L2P2, KANSL1, ZNF814, KAT6A, LPP, MPV17L, GADL1, CCDC144A,
NEDD4, ZNF264, SLFN12L, RP11-536C10.3, RLIMP1, ANKRD36B, PGM5P2, MED13, SMG1, WNK1, KMT2D, NBPF9, ACSM2A, TJP1, PHF3, HUWE1, PCM1, RGPD5, NHSL2, SPINK9, SFT2D2, JMJD1C, ATXN2, WDFY3, C2CD3,
XRCC2, SPDYE16, TPH2, RP11-455G16.1, HTN1, CBX5, ANKRD36BP2, STK33, PDE6A, FBXL2, CYB5R5, KAT6B, KYNU, RASEF, CFAP251, CPLANE1, KIAA1328, CEP350, HYPK, AFF4, ERVW-1, DNAH7, FAM228B, ZC3H11D, DENND2C,
CDK12, DST, AKR1B15, MTCL2, CTCFL, ADGRF1, CCDC171, ZNF670-ZNF695, ZNF471, SOD2, VPS13D, MYLK3, RP11-124L9.2, GLB1L3, FBXL20, LINC02898, GATAD2B, MIPOL1, ZNF480, RP11-9J18.1, INTU, HUNK, AC073333.1, RUNX1T1, INO80C,
FRK, TEX9, SCAPER, ARID5B, TPR, ZNF850, HELB, SYNE2, RBM28, UNC80, SETD5, YLPM1, ZNF236, RP11-254B13.4, BCAS4, POTEC, CHP2, SHISA9, NCOA6, ZNF713, ASB3, ETF1P2, UGT1A1, ZNF493, UBN2,
KCNV1, BCAS3, RP11-44D5.1, EGR1, HIPK2, GIGYF2, TMEM236, SCAF4, SHPRH, TTC34, ZNF91, RP11-188C12.2, NRDE2, KIF1B, EPPIN, CYB5R4, MDM4, EYS, ZFP42, TBC1D32, AC009060.1, MAPK6P3, KIAA2012, PTPN14, CCDC169,
QTRT2, CFLAR, MYORG, C12orf60, CLIP1, FCRL5, TRRAP, PER2, DIP2C-AS1, RP11-386I23.1, ZNF660, RANBP2, C2orf81, RP11-646I6.3, SIN3A, FBXO15, ADAMTSL3, FCAR, QSER1, ADAM32, HELZ, CCDC125, KDM5A, CREB3L2, CFAP69,
FOSB, CTD-2554C21.2, BLOC1S6, AL023806.1, MAGI2, USP37, ATXN7L1, PCNT, AAK1, RNF213, TNFRSF9, FAM241A, OLA1P3, RPS20P22, RP11-10O17.1, ANKLE1, C5AR2, KLF3P1, PLEKHA5, HTRA4, WDR72, ZNF141, CSMD3, ZFP36, ZNF782,
ODF2L, ATAD2B, ZNF793, MCF2L2, CDH8, HTN3, NFX1, AFF1, TMEM106A, ZNF562, BRAF, RP11-203I2.2, KCNC4, RSF1, SPATA31G1, DDHD1, WDPCP, EFHC1, PRDM7, LDHAL6CP, GALR1, PCDHB13, PCDHB11, CAP2P1, FAM106A,
BTBD7, PCDHGA8, SBF2, SMG1P4, MAPKAPK5, SMG1P3, PPP5D1P, TFPI, FGF13, LARGE1, OPRM1, ZNF292, SLC60A2, ZSCAN30, CCDC141, ATXN7, MLANA, HERC2, ZNF470, C15orf40, INO80D, UGT8, SEC14L6, ZNF460, CCSER1

Transcription factor: HIVEP1 (HIVEP zinc finger 1)
